# endocytic vesicle

Organism: Rattus norvegicus
Source: Gene Ontology annotations
Aspect: cellular component
Evidence codes: IBA biological aspect of ancestor; IDA direct assay; IEA electronic annotation; ISO sequence orthology; ISS sequence or structural similarity

A membrane-bounded intracellular vesicle formed by invagination of the plasma membrane around an extracellular substance. Endocytic vesicles fuse with early endosomes to deliver the cargo for further sorting.

Genes annotated directly (19):
- Dnm1 (dynamin 1): located in, IDA PMID:17257598
- Plekhg5 (pleckstrin homology and RhoGEF domain containing G5): is active in, IBA | located in, ISS; ISO
- Rabep1 (rabaptin, RAB GTPase binding effector protein 1): is active in, IBA | located in, ISS; ISO
- Ccl2 (C-C motif chemokine ligand 2): located in, IDA PMID:12080327
- Drd2 (dopamine receptor D2): located in, IDA PMID:14617818
- Lpar1 (lysophosphatidic acid receptor 1): colocalizes with, IEA | located in, ISO
- Amn (amnion associated transmembrane protein): is active in, IBA | located in, IDA PMID:24122887; IEA; ISO
- Drd3 (dopamine receptor D3): located in, IDA PMID:14617818
- Sh3kbp1 (SH3 domain-containing kinase-binding protein 1): located in, ISS; IEA; ISO
- Gipc1 (GIPC PDZ domain containing family, member 1): located in, IDA PMID:14617818
- Myo6 (myosin VI): located in, IDA PMID:15355515; ISO
- Amelx (amelogenin, X-linked): located in, IDA PMID:10550615
- Rala (RAS like proto-oncogene A): colocalizes with, IEA | located in, ISO
- Cd2ap (CD2-associated protein): located in, IDA PMID:15001553
- Arf6 (ARF GTPase 6): is active in, IBA | located in, ISS; IEA; ISO
- Vamp4 (vesicle-associated membrane protein 4): located in, IEA
- Lck (LCK proto-oncogene, Src family tyrosine kinase): located in, IDA PMID:9116282
- Egfr (epidermal growth factor receptor): located in, IDA PMID:11071913; IEA; ISO
- Nlgn3 (neuroligin 3): located in, IDA PMID:15797875

Genes annotated directly: is active in, IBA | located in, IEA; ISO (5):
- Rin3 (Ras and Rab interactor 3)
- Rab5b (RAB5B, member RAS oncogene family)
- Rab5c (RAB5C, member RAS oncogene family)
- Ehd1 (EH-domain containing 1)
- Rab11fip4 (RAB11 family interacting protein 4)

Genes annotated directly: located in, IEA; ISO (13):
Igf2r Rapgef6 Amot Cubn Ffar4 Ecpas Itsn1 Avpr2 Abca1 Dysf Avpr1a Pik3c2b Rab17

Genes annotated directly: is active in, IBA | located in, ISO (4):
Ehd3, Rab5a, Rab5al1, Rapgef2

Genes annotated directly: is active in, IBA (8):
Ehd2, Ehd4, Rab20, Rabgef1, Rin1, Rinl, Stam2, Vps9d1

Genes annotated directly: located in, ISO (13):
- Ang (angiogenin)
- Apoa1 (apolipoprotein A1)
- Kif5b (kinesin family member 5B)
- Kifc1 (kinesin family member C1)
- Lpar2 (lysophosphatidic acid receptor 2)
- Lrp2 (LDL receptor related protein 2)
- Ocln (occludin)
- Pld1 (phospholipase D1)
- Siglec1 (sialic acid binding Ig like lectin 1)
- Stx7 (syntaxin 7)
- Tf (transferrin)
- Tirap (TIR domain containing adaptor protein)
- Vps11 (VPS11 core subunit of CORVET and HOPS complexes)

Genes annotated directly: located in, ISS; ISO (7):
Arrb2, Dab2ip, Dpp4, Flot2, Hyal2, Rab13, Sphk1

Further genes annotated to more specific terms (180):
Actg1, Actg1l1, Adam8, Ambra1, Anxa11, Anxa3, Ap2a1, Ap2a2, Ap2b1, Ap2m1, Ap2s1, Appl1, Appl2, Atg14, Becn1, Btbd8, Capg, Cdc42, Cdc42ep2, Cdc42ep4, Cemip, Clcn3, Clec4e, Clta, Cltc,
Coro1a, Cpne6, Csf3, Ctla4, Ctss, Cybb, Dmbt1, Dnm2, Dync1li1, Epn2, Eps15, Evl, Flnb, Fmnl1, Gsn, H2-m10.6l, H2-q7-ps1, Havcr1, Hvcn1, Inpp5b, Inpp5f, Irgm, Kif16b, Lamp1, Lamp2,
Lmbrd1, Lrrk2, Mpeg1, Mpo, Mtmr4, Mtor, Myh9, Myo18a, Myo1c, Myo1e, Ngfr, Nme4, Nod1, Nod2, Ocrl, Pik3c3, Pikfyve, Pip4p1, Pip4p2, Pla2g5, Pld4, Rab10, Rab11a, Rab11b, Rab11fip3,
Rab11fip5, Rab12, Rab14, Rab22a, Rab23, Rab31, Rab34, Rab35, Rab38, Rab39a, Rab43, Rab7a, Rab7b, Rab8a, Rab8b, Rab9a, Rab9b, Rap1a, Rapgef1, Rilp, RT1-A, RT1-A1, RT1-A2, RT1-A3, RT1-CE1,
RT1-CE10, RT1-CE11, RT1-CE12, RT1-CE13, RT1-CE14, RT1-CE15, RT1-CE16, RT1-CE2, RT1-CE3, RT1-CE4, RT1-CE5, RT1-Cl, RT1-L3, RT1-M1-2, RT1-M1-4, RT1-M1-5, RT1-M2, RT1-M3-1, RT1-M4, RT1-M5, RT1-M6-1, RT1-M6-2, RT1-N1, RT1-N2, RT1-N3,
RT1-O1, RT1-O1l1, RT1-S2, RT1-S3, RT1-T18, RT1-T24-1, RT1-T24-3, RT1-T24-4, Scarb2, Scimp, Sgip1, Slamf1, Slc11a1, Slc15a2, Slc18a3, Slc48a1, Slc5a7, Slc9a9, Snx3, Srgap2, Ston1, Ston2, Stx11, Stx12, Stx4,
Stx6, Stx8, Stxbp1, Stxbp2, Stxbp3, Stxbp4, Syk, Syt11, Syt7, Tbc1d5, Tcirg1, Tlr1, Tlr10, Tlr2, Tlr6, Tlr7, Tlr9, Tyrp1, Unc13b, Unc93b1, Uvrag, Vamp3, Vamp7, Vamp8, Vamp9,
Vim, Vps26b, Was, Zdhhc5, Zyx

Identifier: GO:0030139
Synonyms: endocytotic transport vesicle; endocytotic vesicle
Parent terms: is a cytoplasmic vesicle
Child terms with annotated genes: endocytic vesicle membrane (110); clathrin-coated endocytic vesicle (27); phagocytic vesicle (156); endocytic vesicle lumen (1)
